Organism: Homo sapiens
Source: Enrichr library Rummagene kinases
Set type: gene sets mined from supplementary tables of open-access papers
Resource: https://rummagene.com/

Genes (44):
- MAPK1 (mitogen-activated protein kinase 1)
- MAPK11 (mitogen-activated protein kinase 11)
- MAPK14 (mitogen-activated protein kinase 14)
- MAPKAPK2 (MAPK activated protein kinase 2)
- MARCO (macrophage receptor with collagenous structure)
- MASP1 (MBL associated serine protease 1)
- MASP2 (MBL associated serine protease 2)
- MBL2 (mannose binding lectin 2)
- MBP (myelin basic protein)
- MCL1 (MCL1 apoptosis regulator, BCL2 family member)
- MIF (macrophage migration inhibitory factor)
- MME (membrane metalloendopeptidase)
- MR1 (major histocompatibility complex, class I-related)
- MRC1 (mannose receptor C-type 1)
- MS4A1 (membrane spanning 4-domains A1)
- MSR1 (macrophage scavenger receptor 1)
- MUC1 (mucin 1, cell surface associated)
- MX1 (MX dynamin like GTPase 1)
- MX2 (MX dynamin like GTPase 2)
- MYD88 (MYD88 innate immune signal transduction adaptor)
- NCAM1 (neural cell adhesion molecule 1)
- NCF4 (neutrophil cytosolic factor 4)
- NCR1 (natural cytotoxicity triggering receptor 1)
- NFATC1 (nuclear factor of activated T cells 1)
- NFATC2 (nuclear factor of activated T cells 2)
- NFATC3 (nuclear factor of activated T cells 3)
- NFIL3 (nuclear factor, interleukin 3 regulated)
- NFKB1 (nuclear factor kappa B subunit 1)
- NFKB2 (nuclear factor kappa B subunit 2)
- NFKBIA (NFKB inhibitor alpha)
- NFKBIZ (NFKB inhibitor zeta)
- NLRP3 (NLR family pyrin domain containing 3)
- NOD1 (nucleotide binding oligomerization domain containing 1)
- NOD2 (nucleotide binding oligomerization domain containing 2)
- NOS2 (nitric oxide synthase 2)
- NOTCH1 (notch receptor 1)
- NOTCH2 (notch receptor 2)
- NT5E (5'-nucleotidase ecto)
- PAX5 (paired box 5)
- PDCD1 (programmed cell death 1)
- PDCD1LG2 (programmed cell death 1 ligand 2)
- PDCD2 (programmed cell death 2)
- PDGFB (platelet derived growth factor subunit B)
- PDGFRB (platelet derived growth factor receptor beta)

Gene list: PMC5968398-Table 2.docx-1-MAP4K4 MAP4K4
Study: PMC5968398
